# regulation of mitotic cell cycle spindle assembly checkpoint

Organism: Mus musculus
Source: Gene Ontology annotations
Aspect: biological process
Evidence codes: IBA biological aspect of ancestor; IDA direct assay; IEA electronic annotation; ISO sequence orthology; ISS sequence or structural similarity

Any process that modulates the rate, frequency, or extent of the mitotic cell cycle spindle assembly checkpoint, a cell cycle checkpoint that delays the metaphase/anaphase transition of a mitotic nuclear division until the spindle is correctly assembled and chromosomes are attached to the spindle.

Genes annotated directly (8):
- Lcmt1 (leucine carboxyl methyltransferase 1): acts upstream of or within, ISO
- Anapc15 (anaphase promoting complex C subunit 15): involved in, IEA; ISS; IBA; ISO
- Prpf4b (pre-mRNA processing factor 4B): involved in, ISS; IEA; ISO
- Cdk5rap2 (CDK5 regulatory subunit associated protein 2): involved in, ISS; IBA; IEA; ISO
- Knl1 (kinetochore scaffold 1): involved in, ISS; ISO
- Ccnb1 (cyclin B1): involved in, IEA; ISO
- Usp44 (ubiquitin specific peptidase 44): involved in, IDA PMID:21853124
- Dusp1 (dual specificity phosphatase 1): involved in, ISS (has input UniProtKB:P26696)

Further genes annotated to more specific terms (15):
Aurkb Birc5 Cdca8 Dync1li1 Gen1 Incenp Mad1l1 Mad2l1 Mad2l1bp Ndc80 Prap1 Ska1 Ska3 Tpr Xrcc3

Identifier: GO:0090266
Parent terms: is a regulation of mitotic nuclear division; is a regulation of mitotic sister chromatid separation; is a regulation of mitotic metaphase/anaphase transition; is a regulation of mitotic sister chromatid segregation; is a regulation of mitotic spindle checkpoint
Regulates: regulates mitotic spindle assembly checkpoint signaling
Child terms with annotated genes: positive regulation of mitotic cell cycle spindle assembly checkpoint (11); negative regulation of mitotic spindle assembly checkpoint signaling (5)
